# POU2F1 (POU class 2 homeobox 1)

Organism: Homo sapiens
Source: RegNetwork

Targets (1811):
AARS2 ABCA12 ABCB6 ABCC12 ABHD15 ABL1 ABTB3 ACACA ACP2 ACP3 ACSL1 ACSL3 ACTG2 ACVR1 ACYP2 ADAM12 ADAMTS6 ADD3 ADGRA2 ADGRB2 ADGRB3 ADM5 ADPRHL1 ADPRS ADRB3
AFF2 AGBL2 AGR2 AGTR1 AHCYL2 AKAP8L AKR1B1 AKR1C1 AKR1C2 AKR1C3 ALB ALDOC ALK ALPG ALPI ALX1 AMELY AMER1 AMOT ANGPT1 ANGPTL8 ANK1 ANK2 ANKIB1 ANKS1B
ANO7 ANP32AP1 AP1S2 APBB1 APC APOA2 APOF APOLD1 APOO APPBP2 AQP11 AQP2 AQP9 AR ARB2A ARHGAP20 ARHGAP21 ARHGAP26-AS1 ARHGAP42 ARHGEF33 ARHGEF38 ARID1A ARL17A ARL2BP ARPC5
ARPP21 ARRDC3-AS1 ARSG ARX ASAH2 ASB18 ASB5 ASB9 ASCL3 ASIC1 ASPH ASXL1 ATF3 ATF7 ATF7IP ATG12 ATL1 ATP13A4 ATP1B4 ATP2A2 ATP2B1 ATP5MC1 ATP5MC2 ATP5PB ATP6V0A2
ATXN1 AUP1 AXIN2 B3GAT1 BANK1 BARD1 BASP1-AS1 BCHE BCL2A1 BCL2L1 BCL2L15 BCL9 BCL9L BCO2 BCOR BCORL1 BCORP1 BDKRB1 BDNF BEND3 BEND5 BEX3 BFSP2 BHLHA15 BHLHE40-AS1
BHLHE41 BICRAL BIN3 BMP2 BMP5 BMX BPHL BRCA1 BRD10 BRIP1 BSPRY BTBD18 BTBD9 BTF3 BUB1B C11orf52 C12orf57 C16orf96 C17orf58 C1QL3 C1QTNF1 C1QTNF1-AS1 C2orf80 C3orf49 C3orf52
C3orf70 C8A C8orf44 C8orf44-SGK3 CABLES1 CABLES2 CACNA1D CACNA1G CACNB2 CACNG3 CADM1 CALB2 CALCR CALD1 CALHM2 CALHM3 CAMK2N1 CAMKV CAND1 CAPN6 CAPZA1 CASC2 CASKIN2 CASP3 CASP5
CAVIN2 CAVIN4 CBFA2T2 CCDC148-AS1 CCDC154 CCDC159 CCDC184 CCDC71 CCDC73 CCDC89 CCDC91 CCER1 CCKBR CCN1 CCN3 CCN4 CCND1 CCR2 CCR5 CCT6B CD151 CD180 CD200R1L CD248 CD79A
CD79B CD84 CDC14A CDC20 CDC20B CDC42BPA CDC42SE2 CDC6 CDCA2 CDH10 CDH20 CDH23 CDK14 CDK16 CDK2 CDKL2 CDX2 CECR3 CELF3 CELSR2 CENATAC CENPI CENPQ CES5AP1 CFAP47
CFL1P1 CGA CHCHD7 CHL1 CHMP4C CHRFAM7A CIAO2A CITED1 CITED2 CKMT2 CLASP2 CLC CLDN1 CLDN20 CLLU1 CLP1 CNFN CNGB1 CNIH2 CNOT1 CNOT2 CNOT9 CNPY2 CNTFR-AS1 CNTN1
CNTN4 CNTN5 CNTNAP1 CNTNAP4 CNTROB COBLL1 COL1A1 COL9A1 COPS5 COQ10A COQ3 COQ7 COX17 COXFA4L2 CPA4 CPB1 CPB2-AS1 CPEB4 CPNE1 CPO CPS1 CPSF7 CPT1B CPT1C CPTP
CPXM2 CRBN CREB3 CREBBP CRIPT CRYGB CRYZL1 CSF2 CSF3 CSF3R CSGALNACT1 CSMD2-AS1 CSNK1G1 CTBP2 CTSK CXCL13 CXCL8 CXCR2 CXCR3 CXCR5 CYB561D2 CYFIP1 CYLD CYP26A1 CYP27B1
DAB2 DACH2 DACT3-AS1 DAD1 DAXX DBX1 DCAF6 DCBLD1 DCLRE1B DCN DCP1B DCX DDX52 DEFB106A DEFB106B DENND4B DES DESI1 DGKA DHRS1 DHX35 DIO2 DIP2B DKK1 DKK3
DLC1 DLEU1 DLEU2 DLG2 DLG3 DLGAP1 DLGAP3 DLL1 DLL4 DLX3 DLX6 DMAC2 DMD DMRTB1 DNAJC17 DNMT3A DOCK11 DOK3 DPY30 DPYSL2 DPYSL3 DPYSL4 DQX1 DRAM2 DRC2
DSCAML1 DSE DST DTX3 DYNLT5 EBF2 EBF3 EBP ECM2 EDA2R EDC4 EFCAB7 EGFR-AS1 EGLN3 EGOT EHF EID3 EIF1 EIF3J-DT EIF4E3 EIF4G2 EIF5A2 ELF1 ELFN1 ELOA2
ELOVL2 EMBP1 EMILIN3 EML4 EML6 EMP1 EMX2OS ENOX1 ENPP2 ENPP4 ENTHD1 ENTPD1 ENTR1 EP300 EPB41L4A EPB41L4A-DT EPC1 EPHA6 EPHA7 EPHX3 EPS8L3 ERG ERMN ERVMER34-1 ERVW-1
ESR1 ESR2 ESRG ESRRA ESRRG ETS1 ETS2 ETV1 ETV3L EVA1A EVI2B EVX2 EXOC1L EXOC3 EZR F2RL1 FAABTP FABP3 FAM177B FAM20A FAM50A FAM53B FBXL19 FBXL7 FBXO28
FBXW7 FCER1G FCER2 FCN3 FDXR FERMT1 FES FEZ1 FGD5-AS1 FGF1 FGF13 FGF16 FGF20 FGF4 FGF5 FGFR2 FGL2 FHL1 FIBP FICD FIGN FIZ1 FLJ12825 FN1 FOS
FOXA1 FOXA2 FOXI3 FOXN3 FOXP1 FOXP2 FREM1 FRMD4A FRMD5 FRMPD2 FRMPD2B FSBP FTCDNL1 FTMT FUCA2 FUNDC1 FUT9 FZD10 FZD10-AS1 FZD2 FZD3 FZD4 GAB2 GABRB1 GABRB3
GADD45A GADD45G GAL3ST1 GALNT1 GALNT14 GANAB GAP43 GARIN1B GATA1 GBX2 GC GCM1 GCNT1 GCNT2 GEMIN7 GFI1B GFRA3 GFY GHRHR GLIS3 GLRB GNAL GNAO1 GNAO1-AS1 GNAT1
GNAT3 GNB1L GNG8 GNGT2 GNRH1 GOLIM4 GON4L GON7 GORASP2 GPBP1 GPC3 GPD1 GPM6A GPR156 GPR19 GPR39 GPR85 GPT GRAMD4 GRIA1 GRIN3A GRM5 GRM8 GRSF1 GSC
GSEC GSK3B GSX1 GSX2 GTF2B GYG1 H1-1 H2AC18 H2AC20 H2AC25 H2AC6 H2BC1 H2BC12 H2BC14 H2BC18 H2BC21 H2BC26 H2BC3 H2BC4 H2BC5 H2BP1 H3-3B HABP2 HAGLR HAND2-AS1
HAO2 HBG1 HCAR2 HCAR3 HCFC1 HDAC1 HDAC4 HDLBP HDX HEATR9 HEG1 HELZ2 HEPACAM HERC2P9 HIC2 HIVEP3 HLA-DRA HMGA1 HMGA2 HMGB2 HMGB3 HMGN3-AS1 HMX3 HNF1A HNF1B
HNRNPH1 HORMAD2 HOXA-AS3 HOXA10 HOXA10-HOXA9 HOXA11 HOXA13 HOXA3 HOXA4 HOXB5 HOXC10 HOXC12 HOXC4 HOXC5 HOXC6 HOXD8 HPCAL1 HPGDS HPN HRCT1 HRH1 HS3ST3B1 HS3ST5 HS6ST2 HSFX1
HSFX2 HSPA14 HSPB3 HSPD1 HSPH1 HTR6 ID1 ID2 IFNG IFT38 IFT70B IGDCC3 IGFBP7-AS1 IGIP IGSF21 IKBKB IKZF2 IKZF3 IL13RA2 IL1RAPL1 IL2 IL23A IL2RA IL2RB IL3
IL4 IL5 ILDR2 IMPG1 ING1 INHBA-AS1 INS INSC INSM1 INTS10 IPO9 IQCH-AS1 IRAG1 IRF4 IRX1 IRX2 IRX3 IRX4 IRX5 ISL1 ITGA1 ITGAL ITGAX ITPKB ITPR3
ITPRID1 ITSN1 IVL IZUMO1 JADE1 JADE2 JAG2 JAML JARID2 JCHAIN JUN-DT JUND KANK3 KANK4 KANSL1-AS1 KANSL1L KAT14 KBTBD11 KBTBD3 KCNA5 KCNAB1 KCNAB2 KCND1 KCNE3 KCNH5
KCNIP2 KCNIP4-IT1 KCNJ11 KCNJ15 KCNJ5 KCNK13 KCNK2 KCNMA1 KCNMB2 KCNN3 KCNQ1DN KCNQ3 KCNQ5-AS1 KCTD1 KCTD16 KDM2B KDM3A KDM5A KIF24 KIF4A KIFC3 KLF10 KLF9 KLHL1 KLHL13
KLHL2 KLK1 KLK10 KMT2A KMT2E-AS1 KRAS KRT17 KRT17P5 KRT28 KRT32 KRT35 KRT76 KRT8P41 KRTAP13-2 KRTAP3-1 KRTAP6-1 KRTAP7-1 KRTAP8-1 KTI12 LAMP5 LAMTOR5 LANCL1 LCT LCTL LDB2
LDLRAD3 LEAP2 LEF1 LEMD1 LEMD2 LGALS4 LGR4 LHFPL1 LHFPL3-AS1 LHX3 LHX4-AS1 LIFR LIN7A LINC00222 LINC00290 LINC00309 LINC00314 LINC00331 LINC00446 LINC00466 LINC00486 LINC00523 LINC00525 LINC00578 LINC00593
LINC00607 LINC00623 LINC00692 LINC00693 LINC00837 LINC00856 LINC00869 LINC00898 LINC00919 LINC00930 LINC00967 LINC00977 LINC01019 LINC01102 LINC01121 LINC01126 LINC01138 LINC01164 LINC01168 LINC01235 LINC02092 LINC02153 LINC02249 LINC02275 LINC02875
LINC02902 LINC02913 LINGO1-AS1 LIPC LIPJ LMCD1-AS1 LMO1 LMO2 LMO3 LNX1 LOC100128164 LOC100130331 LOC100130691 LOC100240735 LOC100270804 LOC100505795 LOC100506368 LOC100506474 LOC283856 LOC388813 LOC399815 LOC440700 LOC642366 LOC646999 LOC728554
LOH12CR2 LONRF1 LOX LPAR4 LPIN2 LPL LRCH4 LRFN5 LRGUK LRMDA LRP4 LRP6 LRRC19 LRRC38 LRRC42 LRRC55 LRRFIP2 LRRN1 LRRTM1 LRRTM2 LRRTM3 LRRTM4 LRTM1 LSAMP LSM3
LSM6 LTAP1 LTBP1 LUM LURAP1L LYG2 LYN LYRM2 LYRM9 LYZL2 MAB21L2 MACF1 MAD2L1 MAF MAGEE2 MAGEL2 MAGI2-AS2 MALSU1 MAML3 MANF MAP2 MAP2K4P1 MAP2K5 MAP2K6 MAP4K4
MAP7D3 MAPKBP1 MARCHF3 MARCKS MARF1 MAST4 MBD1 MBD3L1 MBNL1-AS1 MCTP2 MCTS1 MDGA2 MDM2 MECOM MED13 MED16 MED24 MED30 MEF2A MEF2C MEF2D MEG8 MEIS1 MEIS1-AS3 MEIS2
MEOX2 MFSD11 MGAM MGC12916 MGC16025 MGLL MID1 MID1IP1 MIDEAS MINDY3 MINPP1 MIR101-1 MIR103B1 MIR105-1 MIR105-2 MIR106A MIR1178 MIR122 MIR1225 MIR124-3 MIR1248 MIR1251 MIR126 MIR1260A MIR127
MIR1275 MIR1281 MIR1301 MIR1305 MIR135A2 MIR136 MIR137 MIR138-1 MIR139 MIR141 MIR15B MIR16-2 MIR17 MIR17HG MIR18A MIR18B MIR196A2 MIR19A MIR19B1 MIR19B2 MIR200A MIR200B MIR200C MIR20A MIR20B
MIR210 MIR210HG MIR216A MIR216B MIR218-1 MIR2355 MIR23C MIR2682 MIR3064 MIR3117 MIR3125 MIR3158-2 MIR3175 MIR3182 MIR3186 MIR3188 MIR3192 MIR3193 MIR32 MIR3606 MIR363 MIR3659 MIR3665 MIR3666 MIR3671
MIR3691 MIR3926-2 MIR3940 MIR3974 MIR3976 MIR3976HG MIR4251 MIR4264 MIR4287 MIR429 MIR4295 MIR4297 MIR4299 MIR4302 MIR431 MIR4318 MIR432 MIR433 MIR4464 MIR4471 MIR4472-1 MIR4474 MIR4498 MIR449A MIR449B
MIR449C MIR4500HG MIR4530 MIR4640 MIR4658 MIR4666A MIR4677 MIR4679-2 MIR4708 MIR4790 MIR4793 MIR4803 MIR484 MIR486-1 MIR497HG MIR499B MIR5189 MIR548AA1 MIR548C MIR548F1 MIR548F2 MIR548G MIR550A1 MIR556 MIR567
MIR568 MIR5681B MIR5691 MIR5705 MIR577 MIR580 MIR581 MIR586 MIR591 MIR592 MIR615 MIR618 MIR670 MIR7-1 MIR708 MIR767 MIR9-1HG MIR9-2 MIR9-2HG MIR9-3HG MIR92A1 MIR92A2 MIR99A MIR99AHG MIRLET7A2
MIRLET7C MITD1 MITF MKRN2OS MNAT1 MON2 MOXD2P MPPED2 MPZ MPZL3 MRO MRPL32 MRPL44 MRPL54 MRPS18A MS4A2 MSL3 MSS51 MSX1 MT2A MTBP MTCH1 MTERF1 MTF1 MTG2
MTUS1 MTUS2 MUC5B MUS81 MYC MYCN MYH2 MYH9 MYLIP MYO18A MYO1B MYO6 MYOCD MYORG MYPN MYRIP MYT1L MYT1L-AS1 MZF1 N4BP2L1 NAA15 NAALAD2 NAT1 NAV1 NAV2-AS5
NBAT1 NBR1 NBR2 NCAM1 NCOA5 NCOR2 NDE1 NDFIP1 NDP NDST4 NDUFA8 NDUFAF7 NEBL-AS1 NECTIN1 NEDD4 NEFL NEFM NEK11 NEK3 NEO1 NEURL1 NEUROD6 NEUROG1 NFIA NFIB
NFIC NFIX NFKBIZ NFYA NGFR NHEJ1 NHSL1 NHSL1-AS1 NIF3L1 NIPBL-DT NKAIN2 NKAPL NKX1-2 NKX2-1 NKX2-2 NKX2-5 NKX6-1 NLRX1 NMNAT2 NMU NOL3 NPAS3 NPAT NPM3 NPVF
NR2E1 NR2F1-AS1 NR2F2 NR3C1 NR6A1 NRAS NRG1 NRG3 NRGN NRP2 NRXN1 NRXN3 NT5DC2 NTM NTS NUP153 NUP93 NYAP2 OGN OLFM1 OLFM4 OMD OMG ONECUT2 OPN5
OR10A3 OR10A4 OR13C3 OR1J1 OR1J4 OR1Q1 OR1S1 OR1S2 OR4M1 OR51B5 OR51E2 OR56B4 OR5AK2 OR5B21 OR5C1 OR5H1 OR5H14 OR5H15 OR5H6 OR5W2 OR6A2 OR6C3 OR6N1 OR6P1 OR9K2
OS9 OTUD7B OTX2 OXR1 OXT P2RY10 P3H2 P3H3 PABIR3 PABPC1L2A PABPC1L2B PACRG PAFAH1B1 PALLD PALMD PAPOLG PARP1 PARP11 PARVB PATZ1 PAX2 PAX5 PAX6 PBX3 PCBP1
PCDH12 PCDH8 PCDHA1 PCDHA3 PCDHA5 PCDHA7 PCDHA8 PCDHA9 PCDHB15 PCDHB17P PCDHB4 PCDHGA3 PCDHGA9 PCDHGB2 PCDHGB3 PCDHGB5 PCDHGB6 PCDHGB8P PCDHGC4 PCED1A PCNX1 PCSK2 PDCD10 PDE11A PDE2A
PDE4D PDE4DIP PDE6D PDGFRB PDLIM1 PDZRN4 PELO PER3 PFDN1 PGM3 PGR PHC2 PHF3 PHF6 PHKA2-AS1 PHOX2B PI4KAP1 PI4KAP2 PIGP PIK3R3 PIPOX PIPSL PITPNM2 PITX2 PKD1P1
PKIA PKNOX2 PLA2G4D PLAU PLCD1 PLCE1 PLEKHA5 PLEKHA6 PLEKHG7 PLEKHH2 PLSCR5 PLXDC2 PLXNA4 PLXNC1 PMP22 PNMA1 PNPLA3 PODXL POFUT1 POLG2 POLM POLR2A POLR3F POP5 POU1F1
POU2AF1 POU2F1 POU2F3 POU3F1 POU3F4 POU5F2 POU6F1 PPARG PPM1E PPM1J PPM1L PPP1R13B PPP1R15B PPP2R1A PPP2R2B PRDM1 PRDM10-DT PRDM2 PREPL PRICKLE2 PRICKLE2-AS2 PRICKLE2-AS3 PRIM2 PRKCB PRKG1
PRL PRMT2IP PROSER1 PRPF40A PRR34-AS1 PRRC2A PRRT3 PRRX1 PRXL2A PSG1 PSMA4 PSMB2 PSMB8 PSMF1 PTCH1 PTER PTGDS PTGER2 PTGIR PTH2 PTPN6 PTPRG-AS1 PTPRK PTPRO PTPRU
PTPRZ1 RAB2A RAB30-DT RAB33A RAB39A RABGAP1L RAD1 RAD17 RAD21-AS1 RAD51AP2 RAD54B RAG2 RALGPS1 RALGPS2 RANBP3L RAP2B RAP2C RARA RARG RASAL2 RASGEF1B RASSF1 RBBP7 RBFOX2 RBM15B
RBM23 RBM5-AS1 RCAN2 REEP3 REG3G REL RELA RELT REM2 RENBP RFTN2 RGL1 RGS13 RGS2 RGS6 RILP RIMS2 RIN2 RMI1 RNASE2 RNF128 RNF141 RNF217-AS1 RNF220 RNF25
RNF38 RNF44 RNU12 RNU4ATAC RNU6-28P ROBO1 ROBO2 ROM1 RP1 RP2 RPE RPGRIP1L RPH3A RPL22 RPLP0P2 RPP21 RPS16P5 RPS6KA3 RPS6KA4 RPTOR RRAS RRM2B RRS1-DT RSPO3 RTL10
RTL3 RTL9 RTP1 RUFY3 RUNX1 RUNX1T1 RUNX2 RXRA S100A13 S100A3 S100A4 S100G SALL1 SALL3 SAMD10 SAMD4A SAMD5 SAMSN1 SANBR SAP30BP SARM1 SASH1 SASH3 SATB1 SATB2
SBF2 SCAF1 SCARNA2 SCARNA21 SCARNA5 SCD SCG2 SCGB1A1 SCML1 SCN3A SCNM1 SCRT1 SCUBE2 SDC2 SDC4 SDHC SELENOO SEMA3D SEMA3E SEMA6A SEMA6D SERGEF SERPINA1 SERPINA9 SERPINB7
SESN2 SESN3 SETBP1 SETD1B SETDB2 SFRP2 SFTPA1 SGIP1 SGSM2 SH3GL3 SH3KBP1 SHB SHC1 SHISA9 SHLD2P1 SHLD2P3 SHTN1 SIAH3 SIM1 SKOR1 SLC10A2 SLC10A5 SLC12A1 SLC12A2 SLC15A5
SLC17A6 SLC1A2 SLC22A14 SLC24A2 SLC25A12 SLC30A1 SLC35A4 SLC35D2 SLC38A6 SLC38A8 SLC39A13 SLC4A2 SLC6A2 SLC6A5 SLC6A6 SLC7A11-AS1 SLC7A6 SLC7A9 SLC8A3 SLPI SLURP1 SMAD2 SMAD3 SMAD5 SMAP2
SMCR8 SMG6 SMIM17 SMIM30 SMPD3 SMPDL3A SNAI2 SNAPC1 SNAPC4 SNCA-AS1 SNORA31 SNORA36C SNORA38 SNORA4 SNORA46 SNORA53 SNORA55 SNORA63 SNORA70C SNORA72 SNORA81 SNORD114-30 SNORD114-31 SNORD44 SNORD47
SNORD56B SNORD63 SNORD77 SNORD78 SNORD79 SNORD8 SNORD80 SNORD81 SNORD97 SNRPD2 SNX13 SORBS2 SOX11 SOX2 SOX3 SOX5 SOX6 SP1 SP2 SP8 SP9 SPAAR SPACA9 SPANXD SPATA6L
SPATA8 SPDYA SPEN SPI1 SPMIP5 SPOP SPP1 SPRR2A SPRR3 SPRY2 SPTSSB SRCIN1 SREK1 SRM SRRM4 SRSF7 SSBP3 SSH2 SSTR1 ST13P4 ST3GAL2 ST6GAL1 STARD13-AS STARD3NL STARD8
STAT2 STAT5A STAT5B STAU2-AS1 STIM2 STIMATE STIMATE-MUSTN1 STK3 STK33 STOM STOML2 STX12 SUGP2 SULT2B1 SYNE2 SYNM SYS1 SYTL2 TAAR2 TAAR3P TAAR6 TAL2 TAMM41 TANC1 TAPBP
TARBP2 TAS1R2 TAS2R16 TAS2R40 TBC1D19 TBC1D23 TBC1D31 TBL1X TBP TBX22 TBX6 TC2N TCEAL7 TCF4 TCF7 TECTA TECTB TENM1 TENM4 TEX15 TEX2 TEX26 TEX41 TFAP2A TFAP2A-AS1
TFAP2D TFAP4 TFB2M TFPI2 TGFB2-AS1 THAP12 THAP3 THAP5 THOC3 THRA THRB-AS1 TIMM8A TK1 TKFC TLE4 TLE5 TLK1 TLN1 TLR4 TMCC1 TMCC2 TMCO5A TMCO5B TMED10 TMEM100
TMEM126B TMEM127 TMEM161B TMEM168 TMEM178A TMEM198B TMEM200B TMEM222 TMEM236 TMEM253 TMEM52 TMEM52B TMEM53 TMT1A TNF TNFAIP8 TNFRSF8 TNFSF18 TNMD TNNC1 TNNI2 TNP1 TNRC6A TOM1 TOP1
TOR4A TOX TOX3 TP53AIP1 TP53BP1 TP53I11 TP53INP2 TPRG1-AS2 TPT1-AS1 TRA TRAF3IP2 TRAK1 TRHR TRIM13 TRIM26 TRIM45 TRIM46 TRMT112 TRPC5OS TRPM1 TRPS1 TSC22D1-AS1 TSC22D3 TSHB TSPAN13
TSPOAP1-AS1 TTC23 TTC29 TTC39B TTC3P1 TTC9C TUBA1A TUG1 TUSC7 TWIST1 TWNK TXNDC16 TXNRD1 UBE2L6 UBL3 UBL4B UBQLN4 UBQLNL UGT2B17 UGT2B7 ULK4P1 ULK4P2 UNC5C UPF3B UPK2
UQCC3 UQCRQ UROS USP2-AS1 USP31 USP39 UTP14C UXT-AS1 VAMP3 VANGL1 VCAM1 VCL VCPKMT VIP VMA22 VPREB3 VPS13A VPS35L VSNL1 VSTM2A-OT1 VTI1B VWC2L VWC2L-IT1 VWF WAC-AS1
WASF2 WBP11P1 WDFY3 WDR88 WFIKKN2 WIPF1 WIZ WNT2B WRN WSB1 WWC2-AS2 XKR6 XKRX XPR1 XRCC6 YBEY YDJC YPEL3 YRDC ZBTB10 ZBTB18 ZBTB20 ZBTB4 ZC3HC1 ZDHHC2
ZDHHC9 ZFAND6 ZFC3H1 ZFHX3 ZFHX4-AS1 ZFP36L1 ZFPM2 ZFX ZHX2 ZIC1 ZIC3 ZIC4 ZMIZ2 ZMYND10 ZNF148 ZNF271P ZNF296 ZNF366 ZNF384 ZNF385A ZNF462 ZNF483 ZNF503-AS2 ZNF536 ZNF608
ZNF609 ZNF697 ZNF70 ZNF703 ZNF780B ZNF821 ZNF862 ZPLD1 ZRANB1 ZSCAN5B ZSWIM6
